# TET2 (tet methylcytosine dioxygenase 2)

Organism: Homo sapiens
Source: ChEA3 tissue library, other lower GI
Content: genes co-expressed with the factor in samples of this tissue

Co-expressed genes (300):
TAS2R30, USP34, MGA, CPLANE1, RALGAPA1, AC092881.1, RP11-536C10.3, ZNF638, BRWD1, TAS2R64P, BLTP1, CLN5, DDHD1, ERCC6L2, ZBED6, ARID2, ZNF280D, ZNF451, ATM, PCM1, KIAA0825, UNC80, ASH1L, DYNC2H1, ALMS1,
HECTD1, PRDM5, RP11-749H20.3, NF1, TRAPPC3L, CLASP2, AC000367.1, SMAD2, TAS2R15P, CYB5R4, RTTN, RNF138P1, ZC3H11D, BIRC6, TIGD1, ATF7IP, RIF1, PSMD10P1, RP11-453N18.1, ZBTB37, GADL1, ATAD2B, BPTF, AL023806.1, LRP6,
CCDC169, UBR5, SRD5A1, MON2, SETX, RP11-157K17.5, SHOC1, DST, FGF13, SCAF8, FBXL4, RP11-631M21.7, SPG11, STAG1, NOPCHAP1, TAS2R50, RP11-631M6.3, RP11-484L7.2, UBR3, PGBD2, MYO9A, TMEM14EP, RP11-351O1.4, MBD5, MYCBP2,
RP11-274J7.3, SETD2, PIK3C3, VPS13B, JMJD1C, ZMYM2, FER, TPR, TOGARAM1, TECRL, PHF20L1, RICTOR, KMT2C, UBR1, SMG1P3, SMCHD1, SMG1, SHPRH, B4GALNT2, ADAM32, ZNF484, DDX18P1, TASOR2, MDN1, MAPK6P3,
DDX18P5, TPH2, MLH3, NCBP1, RP11-393I2.2, AQR, RNF169, FBXO15, ZSCAN30, PPIP5K2, RAB11FIP1P1, PUS7L, MED13, PDHA1P1, RP1-37M3.8, ZNF644, RP11-52I18.1, THADA, CYP46A1, ZZZ3, HACE1, ITPR2, DMXL1, DICER1, ERCC6,
MATR3, TRIP12, CEP192, ARFGEF1, ZNF254, ZNF780A, RP11-329J18.4, USP37, FCRL5, RAD51B, DELEC1, ZNF594, RP11-1264N5.1, DOP1A, AP002962.1, MKLN1, VPS8, ZNF37A, ZNF207, RP11-539G18.1, MACF1, ANKRD17, AKR1B15, PHF3, RLIM,
RANBP2, ZNF480, TAS2R46, SP3, TPRXL, SLC2A3P4, AC008072.1, KYNU, AC002400.1, UGGT2, IQCF3, MCM9, ZNF678, TRIP11, UTRN, ZNF81, ZNF460, PTPN4, RP11-406H23.5, AC073052.1, INVS, ICE1, NSD1, PDS5A, CHD1,
WFDC11, INTU, ARID1B, SNX13, HYDIN2, HERC1, AC006994.1, OSTCP8, DYRK1A, LCLAT1, ZNF782, FOCAD, TAS2R3, PIAS2, TAS2R31, RP11-432B6.1, BAZ2B, BMPR1A, TPP2, ZFYVE9, PRH2, KCNV1, RP11-75A9.3, RP11-797J4.1, POFUT3,
AP004289.1, KIDINS220, ZNF407, ZNF292, TET1, ATR, KLHL11, TEX35, N4BP2, MAB21L3, RPAP2, CFAP69, LRBA, MRTFB, BRD10, USP15, RELCH, ZNF148, RC3H1, MTAP, WDFY3, RP11-317B17.4, MAP3K1, PRR14L, RP11-775J23.2,
RP11-39E3.5, WDR7, NIPBL, EPG5, RP11-5N19.3, RGPD6, CTD-2540L5.9, FBXO38, RAB3GAP2, RP11-277I20.2, RP11-455G16.1, AC124312.1, MSH6, MMS22L, RPS4XP5, ARHGEF12, CAPS2, AC019070.1, DENND4C, TP53BP1, RAD17P2, PLEKHA5, ZNF670-ZNF695, RP11-474L11.5, RP11-72B4.2,
RP11-231N9.1, TRAPPC11, XRCC2, UBE3A, AC023271.1, MIB1, XPO4, RP11-95I19.2, NHLRC2, RP11-801G16.2, PHC3, FNTA, PRDX3P4, AL138479.3, TAS2R19, RP11-95J11.1, CLOCK, ZDHHC15, TTC3, UNC5C, RP11-177N22.2, LHFPL5, HSPE1P11, GGNBP1, AC104058.1,
PHB1P2, TAS2R13, ARIH1, USP24, CDK13, LECT2, RP11-330C7.3, ZMYM4, DYNAP, USP17L7, SESN3, B3GAT1, RP11-556O9.4, SPATA6L, TRPS1, ALPK1, TAS2R43, RLF, CRYBG3, NRIP1, AP000705.8, RP11-22B10.3, NUP205, COL10A1, ZC3H11A
